Organism: Mus musculus
Source: RegNetwork

Targets (54):
Atxn7l3, Ccnh, Cdk7, Chd8, E2f6, Eny2, Ercc2, Ercc3, Esrrb, Gtf2a1, Gtf2b, Gtf2e1, Gtf2f1, Gtf2f2, Gtf2h3, Gtf2h4, Kat2a, Kat8, Max, Mcrs1, Mga, Mnat1, Pelp1, Polr2b, Polr2d,
Polr2e, Polr2f, Polr2g, Polr2h, Polr2i, Polr2j, Polr2k, Polr2l, Prpf31, Rbbp5, Rnf2, Ruvbl1, Sap130, Senp3, Sgf29, Tada1, Tada2b, Taf1, Taf2, Taf3, Taf4, Taf5, Taf7, Taf8, Taf9,
Taf9b, Tbp, Tfcp2l1, Usp22

Regulator: Taf6 (TATA-box binding protein associated factor 6)
